Cell type: Connecting tubular cell, Fetal kidney
Species: Mus musculus
Database: CellMarker 2.0
Papers: Single-cell transcriptomics reveals gene expression dynamics of human fetal kidney development. PLoS biology 2019 (PMID 30789893)
Tissue: Fetal kidney
Condition: normal

Marker genes (3):
- Aldh1a1 (aldehyde dehydrogenase family 1, subfamily A1): experiment (PMID 30789893)
- Cdh1 (cadherin 1): experiment (PMID 30789893)
- Tacstd2 (tumor-associated calcium signal transducer 2): experiment (PMID 30789893)
